Relations of Homo sapiens MTFP1 in MSigDB transcription factor motif sets, through Pathway Commons

MTFP1 has its expression controlled by FOXA1; MAX; MYC; YY1.